# FOXO6 (forkhead box O6)

Organism: Homo sapiens
Source: ChEA3 tissue library, heart
Content: genes co-expressed with the factor in samples of this tissue

Co-expressed genes (300):
CACNA1G, NAP1L3, RP11-350D17.3, USP11, PCDHB10, ADGRB2, ERBB2, FAM171A2, MAN1C1, HEPH, PCDHAC2, PCDHA10, CADM4, PCDHB2, BCAM, NREP, PLD3, LRFN1, UNC5CL, NDN, WDR6, TNNI1, MMP15, HMGCLL1, RASSF5,
COL11A2, USH1C, ASPNAT, IRX4, NISCH, SLC25A5, PFKP, PRR5, ITM2C, MAT1A, BMP5, PDGFD, CYFIP2, MAGEF1, KLHDC8B, SSTR3, TRH, NYNRIN, MAGED2, SSBP4, SPINK1, CELSR1, SOX12, PNMA8A, KLHDC3,
KIF26B, EMILIN2, EFNB3, SNAP25, EZR, LAMA5, IRF2BPL, COL18A1, RBBP7, SLC22A17, SREBF2, CBX6, DEAF1, HCN4, GREP1, CSPG5, PRDM16, SORCS1, HAND2, SMARCD3, PIK3R2, CPXM1, SLCO6A1, BEX4, PBX2,
PCDHA2, GAPDHP21, MYL4, PRMT6, SLC25A6, KNDC1, FXYD6, NF1P8, EMID1, NAT14, CRTC1, TRIM24, EPHB3, SYT4, SMARCA1, ADAM11, LCN9, CCDC8, EPS8L1, GRID1, NELL1, NPNT, REC8, OGDHL, SMTNL2,
CALN1, MIR1915HG, PRXL2B, LINGO1, GDF2, TLE6, KLF2P1, LLGL2, CUL7, HEY2, MMP11, RAVER1, B4GALNT4, BICDL1, BIK, C2orf72, LDB1, PTOV1, LPCAT4, MDFI, PAK4, CTPS2, MIF, B3GNT3, CACHD1,
PWWP3B, DKKL1, TTYH3, LRRN4, GOLGA8A, FAAH, ZNF512B, PTPRU, MEIS2, CLDN9, AADACL4, MORF4L2, COL4A5, PJA1, NPW, ZNF467, BEX2, GOLT1A, GATA4, TSPYL3, DMRTC1B, SF3A2, STARD4, AKAP8L, PCDHA11,
ICAM4, POTEE, FOXP4, NRSN2, DHRS13, GATA5, FGB, RTL8B, BMP7, QPRT, SMARCB1, ANGPT1, XKR8, GPR173, TEAD3, UBA1, ADAMTS19, BEX1, SH3BGR, PRRT4, PRKAR1B, DDR1, TDO2, ARMCX6, H1-0,
AMHR2, ASGR1, BMF, UBD, DERL3, TMEM106C, PSD, MVB12A, TMEM9, LRRC41, SMO, SLIT3, MAGEL2, CACNA1H, MATCAP1, STMN2, TMEM240, SPPL3, KCNQ5, CITED4, SORCS3, MARK4, BCAR1, FBXO46, SLITRK3,
CAMSAP3, CABIN1, GRIA4, TMEM163, TBX10, AC009133.22, TMPRSS6, GNG5, CENPVL3, PAQR6, TRIM9, RGPD2, CYP2C8, CREM, RPL29, KDM5C, RIMS3, PGAP6, DCAF12L2, PCDHB5, EVL, BNIP5, GPX7, HMGCS1, SPATC1L,
PAGR1, DPEP1, RPL18, TAF6L, PCDHA8, AKAP17A, TCEAL8, PPP6R1, CDC34, MAG, NEURL2, SLC26A11, STRN4, MYL7, EPS8L3, ATP1B2, ATP6V1G2, ACY3, CSNK1D, ENPP7, PYGO2, GGT1, APOA2, SERPINE3, COLEC11,
DRD1, ZBTB12, KIRREL2, TPI1, PLAC1, PPFIA4, PCDHGB4, ZSWIM5P3, ZFP36L1, TNK2, ATP1A1, LAMC3, UPK3A, MEIOSIN, LRATD2, PTCHD1, ELFN2, GABBR1, JUP, PDE6B, SCARB1, PEMT, ANKRD63, CCKAR, FGG,
KLHL22, CLSTN3, PTPRD, H1-10, MLST8, SEPTIN9, PRR15L, IGF2, PUF60, ZSCAN1, DNAJC6, PRKCZ, SHC2, FZD1, PCED1A, RTKN, RNF128, CCDC60, RARA, CIB2, GJA3, MYRF, SIX5, CIC, TRANK1
